# Microphthalmia

Organism: Homo sapiens
Source: Harmonizome dataset ClinVar Gene-Phenotype Associations 2025
Set type: phenotype
Association: gene-phenotype associations by crowd-sourced curation
Measurement: genetic association by literature curation

Genes (17):
- RARB (retinoic acid receptor beta)
- BCOR (BCL6 corepressor)
- NAA10 (N-alpha-acetyltransferase 10, NatA catalytic subunit)
- VSX2 (visual system homeobox 2)
- VAX1 (ventral anterior homeobox 1)
- ABCB6 (ATP binding cassette subfamily B member 6 (LAN blood group))
- CILK1 (ciliogenesis associated kinase 1)
- GDF3 (growth differentiation factor 3)
- ALDH1A3 (aldehyde dehydrogenase 1 family member A3)
- RAB3GAP2 (RAB3 GTPase activating non-catalytic protein subunit 2)
- SMOC1 (SPARC related modular calcium binding 1)
- SHH (sonic hedgehog signaling molecule)
- BMP4 (bone morphogenetic protein 4)
- GDF6 (growth differentiation factor 6)
- TENM3 (teneurin transmembrane protein 3)
- DYRK1A (dual specificity tyrosine phosphorylation regulated kinase 1A)
- RBP4 (retinol binding protein 4)

Link: https://www.ncbi.nlm.nih.gov/medgen/10033
